NFIC (nuclear factor I C)
Homo sapiens, ChEA3 tissue library, urinary

Content: genes co-expressed with the factor in samples of this tissue

Co-expressed genes (300):
ACTN4, RAB11B, ZBTB7A, ATP6V0C, VAMP2, PTPN23, C6orf136, TXNDC11, TNFSF12, CDKN1C, MEF2D, CASKIN2, NCOR2, ZBTB4, CBX7, GNA11, CPT1A, ACVR1B, EMX1, F8A1, WDTC1, VEGFB, ITPK1, EFHD1, SLC43A2,
GAS2L1, CTSF, NFIX, TNS2, SORBS3, TP53INP2, HSD11B2, UBXN6, SOD3, TOM1, ACADVL, ODAD2P1, PIP5K1C, WWP2, BCAR1, ISCU, TRIM8, IMPA2, DENND1A, KIFC3, RP5-1187M17.10, CRTC2, PITPNM2, HPCAL1, FIZ1,
FAM167A, MFSD12, FLOT1, CDH16, PCGF2, ADAMTSL2, ZER1, TOB2, TNFSF13, REXO1, PLPBP, CA12, SIK2, NHERF2, PHF1, OGDH, ZNF865, CYS1, WBP2, CNPPD1, NUCB1, HECTD3, FXYD2, ACSS1, TESK1,
ZNF76, CLCNKB, EXOC3L2, NFE2L1, DMTN, CCDC106, RFX1, ZDHHC1, ZMIZ2, VASN, ATN1, MIR1199, OAF, RASD1, NAXD, SLC66A2, NAPA, GLIS2, RETREG2, LTBP3, PTPN18, PNPLA6, HPN, SYVN1, SAP25,
ATG2A, UMOD, RNF208, CMIP, PER1, CLPTM1, FAM222A, LLGL2, CRAT, TOLLIP, PTGER1, ARAF, FN3K, TLE5, SPRYD3, SPHK2, RNH1, CTDSP1, SLC45A1, RAMP3, GNG7, INAFM1, ZNF358, TNS1, SLC2A4RG,
PEBP1, TBC1D17, XAB2, RHBDD2, PHYHIPL, C8orf82, CX3CL1, PIGQ, BICDL1, FOXP4, CTF1, CLUH, COL6A1, RGL3, SLC9A3, BCAM, BRPF3, LAMP1, MAP1LC3A, NKX6-3, FBXW5, CCDC61, ABTB1, PNPLA2, GCGR,
PRR35, NHLRC4, SCNN1A, HYI, PGM5P4, KCNQ1, JADE2, PITPNM1, TMEM213, ZFAND3, HYAL1, ABTB2, SDF4, RAB17, GHDC, CHDH, AVPR2, DAB2IP, USP2, MT-ND1, SLC67A1, SEMA3B, CEBPD, HDAC11, SLC39A13,
MAFK, PPP1R16A, PTGDS, AQP1, PTMS, EHD1, ERF, IL17RC, BAIAP2L2, RETREG1, RXRB, MAP3K6, PEX14, SMPD1, ECH1, CGNL1, FCGRT, BAIAP2, MT-ND3, KIAA2013, TCTA, RAB11FIP3, RWDD4P2, CLCN7, ACO2,
CPTP, MCOLN1, ITPKB, KCNIP3, TRPV4, TMEM176A, MAST3, EVI5L, MAF, RAB3IL1, ESRRA, CXCL14, TEKTIP1, TSC22D4, KLHL21, STAT3, NOXA1, PARP10, IGFBP4, SBNO2, ACACB, CUEDC1, PNMA5, ZNF579, CENPB,
CAPNS1, ATP6V1B1, GRINA, ZHX3, HABP4, MLXIPL, CIDEB, MOK, LIMS2, CRY2, MOSPD3, BCKDHA, GADD45B, PRKACA, GPR108, AQP7, IER5L, PHC2, POU6F1, HDAC6, AP2A2, RP11-34P1.2, CISH, KIF12, RIPOR1,
GPAT2, RILP, CES2, ABHD14B, SHANK3, MAL, BSG, SOX6, RTL8C, OGDHL, USP20, PDK2, SLC2A11, PBXIP1, CYSTM1, NDUFV1, C1QTNF5, CDK2AP2, TMEM204, MED16, MLLT1, TMEM72, SIGIRR, ESPN, MAOB,
MYO1C, FZR1, SLC25A42, AMOTL2, RERE, CAPN12, FGF9, LRRC73, SPTBN2, NINJ1, NHERF1, DAQB-143M3.10, MT-ND2, MAPKAPK2, ACSM2B, KIF3B, TUSC1, SYDE1, TRIM26, RAP1GAP, SLCO2A1, TMCO4, EPS8L2, MAP2K7, DNAJC4
